Compound: PD082239
Species: Homo sapiens
Database: Probes & Drugs

Targets (4):
- JAK3 (Janus kinase 3): biochemical pActivity 6.14
- KDR (kinase insert domain receptor): biochemical pActivity 7.33
- LCK (LCK proto-oncogene, Src family tyrosine kinase): biochemical pActivity 9.4
- MAPK14 (mitogen-activated protein kinase 14): biochemical pActivity 7.51
